# RP5-1120P11.3

Organism: Homo sapiens
Source: LncTarD

Positively regulated targets (1):
- WIPF2 (WAS/WASL interacting protein family member 2): Hepatocellular carcinoma, ceRNA(miR-196b-5p), cell proliferation(+);cell invasion(+);apoptosis process(-); PMID 31299165
